EPHA2 (EPH receptor A2)
Homo sapiens, KEA3, PhosD.All library

Content: substrates predicted by PhosD

Predicted substrates (7):
CDK17, GRK2, EPHA2, INPPL1, EPHA7, PTK2, EGFR
